Organism: Homo sapiens
Source: Harmonizome dataset GO Molecular Function Annotations 2015
Set type: molecular function

Genes (9):
SPACA3, LYZ, LYZL6, LYZL2, LYG1, LYZL4, LYZL1, CHIA, LYG2

Gene list: lysozyme activity
Catalysis of the hydrolysis of the beta-(1->4) linkages between N-acetylmuramic acid and N-acetyl-D-glucosamine residues in a peptidoglycan and between N-acetyl-D-glucosamine residues in chitodextrins. (Gene Ontology, GO_0003796)
Link: http://amigo.geneontology.org/amigo/term/GO:0003796
